GO term: signal complex assembly
Species: Canis lupus familiaris
Database: Gene Ontology annotations
Description: The aggregation, arrangement and bonding together of a set of components to form a complex capable of relaying a signal within a cell.
Identifier: GO:0007172
Synonyms: signal complex formation
Parent terms: is a regulation of signal transduction; is a protein-containing complex assembly
Aspect: biological process
Evidence codes: IEA electronic annotation

Genes annotated directly (2):
- PTK2 (protein tyrosine kinase 2): involved in, IEA
- PTK2B (protein tyrosine kinase 2 beta): involved in, IEA
